WAY-383864
Homo sapiens, Probes & Drugs

Targets (6):
- FFP: biochemical pActivity 4.05
- PTPN11 (protein tyrosine phosphatase non-receptor type 11): biochemical pActivity 5.05
- LMNA (lamin A/C): biochemical pActivity 4.45
- THRB (thyroid hormone receptor beta): biochemical pActivity 7.05
- RORC (RAR related orphan receptor C): biochemical pActivity 4.85
- FBXO3 (F-box protein 3): biochemical pActivity 4.6
